Disease: dyskeratosis congenita
Species: Xenopus tropicalis
Database: Alliance of Genome Resources disease annotations
Description: A skin disease characterized by cutaneous pigmentation, premature graying, dystrophy of the nails, leukoplakia of the oral mucosa, continuous lacrimation due to atresia of the lacrimal ducts, often thrombocytopenia, anemia, testicular atrophy in the male carriers and predisposition to cancer.
Identifier: DOID:2729
Parent terms: is a digenic disease; is a Skin Abnormalities; is a Genetic Skin Diseases
Child terms with annotated genes: digenic dyskeratosis congenita (1); Autosomal Dominant Dyskeratosis Congenita (3); Autosomal Recessive Dyskeratosis Congenita (4)
Evidence codes: IEA electronic annotation

Associated genes (7):
- dclre1b (DNA cross-link repair 1B): implicated via orthology, IEA based on DCLRE1B (Hsa)
- ten1 (TEN1 CST complex subunit): implicated via orthology, IEA based on Ten1 (Mmu)
- dkc1 (dyskeratosis congenita 1, dyskerin): implicated via orthology, IEA based on DKC1 (Hsa), Dkc1 (Mmu), Nop60B (Dme); IEA based on DKC1 (Hsa), Nop60B (Dme)
- gar1 (GAR1 homolog, ribonucleoprotein): implicated via orthology, IEA based on gar1 (Dre)
- tinf2 (TERF1 (TRF1)-interacting nuclear factor 2): implicated via orthology, IEA based on Tinf2 (Mmu)
- tp53 (tumor protein p53): implicated via orthology, IEA based on Trp53 (Mmu)
- nop10 (NOP10 ribonucleoprotein): implicated via orthology, IEA based on nop10 (Dre)

Further genes annotated to more specific terms (6):
acd, nhp2, parn, rtel1, tert, tyms
